# inositol-1,3,4,5-tetrakisphosphate 3-phosphatase activity

Organism: Rattus norvegicus
Source: Gene Ontology annotations
Aspect: molecular function
Evidence codes: IEA electronic annotation; ISO sequence orthology; ISS sequence or structural similarity

Catalysis of the reaction: 1D-myo-inositol 1,3,4,5-tetrakisphosphate + H2O = 1D-myo-inositol 1,4,5-trisphosphate + phosphate.

Genes annotated directly (1):
- Pten (phosphatase and tensin homolog): enables, IEA; ISS; ISO

Shown not to apply (1):
- Minpp1 (multiple inositol-polyphosphate phosphatase 1): enables, ISO

Identifier: GO:0051717
Parent terms: is a inositol tetrakisphosphate phosphatase activity
